Gene set: HEART VENTRICLE
Species: Homo sapiens
Database: Enrichr library TISSUES Experimental 2025
Set type: genes or proteins expressed in a tissue or cell type
Resource: https://tissues.jensenlab.org/Search

Genes (1411):
REEP5, CD36, PGM5, SBDS, ZYX, ABHD11, CRYZ, DPP3, EIF5, BLVRA, PSMD9, CMC4, PSME1, AK4, PCCA, TANGO2, TOM1L2, COX5A, CLTC, MTPN, ETFDH, APOA4, P4HB, RAB14, UGP2,
BGN, GNB1, CCDC51, IDH3B, CALD1, APOA1, NDUFS5, CMYA5, ECI1, CAV1, ABLIM1, DPYSL2, DSPP, ATP5F1E, ECI2, YWHAQ, NLRX1, ACAA2, PSMB7, ENO2, FLNC, ALDH9A1, DHRS4, VAPB, ATAD1,
CTTN, HSPE1, OLFML3, SUOX, NHERF1, CYB5A, SLC25A12, CPT1B, PSMB4, SPTA1, EIF1, RAB7A, CRIP2, EIF4A1, COBL, ACAD9, TAGLN, GSN, RNASEH1, FKBP3, ENO1, TACO1, CPT2, CAVIN3, NEDD8-MDP1,
LTA4H, MTIF2, NQO2, PDPR, HPRT1, ATP5MF, NUBPL, NDUFV2, TPPP3, ACYP2, FGA, PARK7, FLNA, MYL9, AFG3L2, ORM2, DLC1, CCNI, ALDH1B1, TBCA, RPL18A, PDGFRB, RPL3L, CBR1, PLIN4,
SERPINB6, PSMD6, MYPN, PFDN2, NDUFC2, HNRNPA2B1, ST13, RAB10, CMC1, NUTF2, NUMA1, MRPS22, UGGT1, GBE1, FTH1, LGALS3BP, HNRNPL, ATP5PF, NDUFS7, CFL2, APOB, NAXE, MRPL1, DLGAP3, TMLHE,
LDB3, SDHA, PGP, DDX3X, SRSF3, DBT, ALDH7A1, AGL, AKR1A1, HBB, NDUFA13, CCT5, RPS9, TUBB6, BCAP31, LIMCH1, ISCU, DDAH1, COX6A2, ARHGDIA, TIMM44, INPP4B, ACTR3, ANP32A, DDTL,
AMBP, PFKP, EPB41L2, ATP1A4, H2AC4, PLCXD3, FARSB, S100A11, FERMT2, CMBL, FUNDC2, COX7A2L, ITGA7, TCP1, STAT3, ADH1B, NDUFA7, HMGCL, BSG, RRBP1, SLC25A6, IARS1, PURA, GFM1, SLC48A1,
CLIP1, FLNB, ACAD8, GDI1, PNPO, LYRM4, GNPDA1, AIMP1, RTCA, DARS1, S100A13, NFS1, RAB6A, NONO, SYNPO2L, NDUFS3, SEPTIN7, CS, KTN1, PSMC6, UCHL3, MSRB2, RTN4IP1, MPST, KRT5,
ADH5, TAGLN2, DDB1, ACSS1, CTNND1, ERP29, AIFM1, GLOD4, F9, GSR, YARS1, RPS15A, GAPDH, RPSA, GLYAT, PSMA2, GRPEL1, ATP5IF1, EML2, NIBAN1, CES1, KPNA4, NDUFB3, RUVBL2, QDPR,
CCT8, DCXR, HSD17B8, TWF2, TLN2, SLC25A11, PEBP1, PSMD2, BCL2L13, TIMMDC1, LAMTOR3, CUL4A, MYH1, PPP1R7, RAB43, MSN, ISOC2, ANXA3, ACSL1, RPL28, ASAH1, PPA2, HSP90B1, EHD4, HBD,
CRYAB, MLIP, ALDH5A1, TXNRD1, PPIF, TPR, XPNPEP1, LYPLAL1, NDUFB8, CTSB, NID1, TKT, MMUT, OPA3, UACA, PPIB, ATAD3A, ECHDC3, SYNM, APOA2, CISD1, ADD1, ILF3, NDUFA1, MCEE,
HSPB3, CAVIN2, TRAPPC9, HNRNPM, SH3KBP1, CD59, NAE1, FARSA, ANK3, PDLIM5, INPP1, KARS1, GPX3, PPP1R12B, UBA1, MYH7, EHD2, STBD1, COX5B, GSTP1, ATP5PD, SAMM50, DCTN1, NPPC, COPS3,
ACTR1A, FUBP1, SLC25A3, BYSL, PPT1, LRRC47, COMT, PSMA3, AP2M1, CALM1, ACO2, TUBA1B, SMURF1, PTGDS, AHCY, H1-4, ETHE1, APOE, PSMD13, PLEC, ETFB, DCTN2, RPL14, LUM, BCO2,
RHOC, NANS, GPD2, RRAS, HSPB7, AKR1B1, PAFAH1B2, F13A1, SSB, KHSRP, ALDH2, VPS35, NEXN, SCO1, S100A1, S100A9, ECHDC1, MVP, EEF1B2, DDX1, TPPP, PLCL1, TGFBI, PRKAR1A, PRDX5,
CPNE3, COPG1, NDUFC1, AUH, RAB12, DLST, BZW2, NUDC, IVD, TIMCC, PALLD, RPLP1, SUCLG2, ANKRD2, SDHB, CHMP1A, CAP1, LRPPRC, SKP1, DYSF, FSCN1, PRDX1, USP5, LMNA, NARS1,
VBP1, HSPA5, ACSF2, REXO2, PTGES3, PRXL2A, MYH11, TMOD1, NES, HADHB, RYR2, DNAJC8, LRPAP1, TALDO1, BCAM, SSBP1, MSRA, PLG, PSMC1, MYOM1, GRHPR, HSP90AA1, LRRC20, GNG12, MIPEP,
RPL7A, ACADVL, GLO1, DSG2, VCP, RPS21, ARMC1, ATPAF1, EHD1, MYL2, NPLOC4, HSPD1, DYNLRB1, COQ9, UQCRC1, SOAT1, EEF1A2, SLC25A24, GNAI2, PSMB1, COX7A2, TMSB4X, GSTT2B, LAMA4, HSD17B10,
COQ8A, UBE2L3, MCCC1, DARS2, COX7A1, TXLNB, SNX3, TPD52L2, NDRG2, HSPA9, COL6A3, CTNNA1, GSTO1, DPYSL3, VPS13C, GART, IBA57, RPS20, LYPLA1, RPL29, BCS1L, AKR7A2, PPP1R12A, ACTN4, MFAP5,
RAB1A, NDUFAF2, VDAC3, ADPRHL1, SEPTIN11, SIAE, VWA8, AARS1, ALDH4A1, HNRNPH1, EPHX2, COPB2, UNC45B, APOC3, ACADSB, PALMD, GPS1, BCKDK, STK38L, SNCA, PRKDC, ATP5F1C, TPP2, PPP1R12C, SPATA20,
HINT2, MYOM3, TMED10, TIMM9, LYZ, COL6A1, ALDH3A2, PACSIN3, ACTN1, PGK1, LETM1, COL15A1, COQ5, DGLUCY, LOC112694756, SNX2, TBCB, AHNAK, PSMA6, RPS12, FKBP2, PSMA4, SORD, UQCRB, HDHD2,
ARPC3, MYL4, ADIRF, VTN, PSMD1, BCKDHA, RARS1, EPN1, ENDOG, DNAJA2, LIMS1, RPL6, HSPA8, SOD1, NDUFB7, GANAB, SOD2, SELENBP1, SERPINA3, TIMM13, SLC16A1, FBLN2, MYL3, MIX23, AASS,
WFS1, FABP4, RPL4, RAN, TTR, H1-10, IDH2, MACROH2A1, PPP2R1A, CCT4, PCDHB16, BRIX1, CP, NDUFA5, IMPA1, ARPC1B, L2HGDH, HYOU1, TXN2, ABHD10, PRPS1L1, NDUFA3, HP1BP3, NAPSA, GLG1,
EPDR1, MRPS18B, DTNA, CCT2, EEF1G, HDDC2, DCN, DYNC1H1, IDE, HIBADH, PAFAH1B1, TFG, SERBP1, PGAM4, BLVRB, NT5C3A, SH3GLB1, IGF2R, THBS4, NDUFS6, HSPG2, TUBB2B, GSTM3, FAHD2A, PDK2,
ATP5F1A, MAPRE2, NSFL1C, XIRP1, TIMM8A, ANKRD1, EIF4G1, OPTN, FDXR, SLC25A20, CDC42, PARVA, SRL, NDUFB6, DMAC2L, PUDP, MYBPC3, CA1, VCAN, PEA15, SEC31A, SIRT3, HNRNPA1, TXNDC17, PRELP,
HBG2, HMGB1, PPM1A, NIPSNAP3B, ORM1, PFKFB2, UBE2N, H4C15, TUBB8, MRPS9, RDH14, PTCD3, SFTPA2, CAPNS1, AK3, EPRS1, CNN1, PSMD12, FN1, MYO18A, ITIH2, KHDRBS1, ACTN2, CAND1, GET3,
DHTKD1, UQCRQ, RO60, SLIRP, ATP5F1B, MACROD1, TNNT2, CCT3, MTAP, ABCE1, RAD23B, CYB5R3, PSMB3, PSMA1, HRC, NPEPPS, GALK1, STIP1, VAPA, DNAJA4, NNT, HINT1, OPLAH, CSRP3, FXN,
EEF2, COL6A2, PHB2, MYOZ2, PDLIM1, RPL13A, NDUFV1, CAPZB, HDHD5, AKAP1, HDHD3, DNM1L, SEPTIN9, S100A10, GPD1L, FECH, EIF2S3, LMNB1, PLAA, MICOS10, PDCD6IP, MYOM2, VIM, MMP1, PCBD1,
IMMT, CDC37, HMOX2, DTD1, COPS6, PHPT1, FUBP3, CFH, KGD4, ITGA6, CUL5, COX17, HNRNPD, TRIM4, CYB5R1, DES, SERPINC1, S100A6, SLC8A1, GOLT1A, SCCPDH, ATP5F1D, LAMB1, NDUFA8, ARHGAP1,
PLPP6, SMPX, CAMK2B, ACY1, CLIC1, RPL12, AK2, C4A, PFDN6, TMPRSS4, KPNB1, NDUFB1, MFF, CRYM, ANXA11, NEK7, RPS10-NUDT3, AGRN, MRPS31, PTGR3, CALU, ARCN1, ASMTL, CACNA2D1, SCRN2,
JPH2, UQCRH, UQCRC2, PCBP1, BPHL, SLC27A6, MLYCD, DNAJC11, CKMT2, H1-2, MPC2, CAVIN4, CASQ2, IDH3A, TOMM70, RAB5B, TRIM28, MYLK3, RPL34, CHMP4B, APEX1, GNB2, ATP5ME, PPP2R2A, FKBP4,
TIMM21, RPL10A, COPS4, FHIT, ABCB7, LGALS1, COX6C, SORBS2, APRT, CRAT, MYH13, EHD3, TLN1, ATP2A2, SRFBP1, NDRG4, ARPC2, DYNLL2, GPD1, ADHFE1, PDIA4, ITGA1, AK1, RAB21, RPS16,
TNNI3, CBR4, APOC1, PRDX4, RAB18, ROCK2, PCYT2, CNDP2, PSMD4, ITIH1, HACL2, DHRS2, PDHA1, NDUFA10, C1QBP, ACTG1, HNRNPUL2, PGM2, IDH3G, PTPRD, XRCC6, CES2, RANBP2, GPT, PTRHD1,
ACSS2, PDHX, SHMT2, A2M, VCL, UQCRFS1, UCHL1, NDUFB10, NAGK, LDHD, EIF3K, POSTN, DECR1, PLIN2, PRDX2, HADHA, TACR1, SPTBN1, PSMB6, NDRG1, ECHS1, SERPINF1, DLAT, HSPB1, TPT1,
CAVIN1, RAP1A, PROX1, ERP44, WDR1, NIT1, KATNAL2, CLU, DNAJB4, SPEG, PPP1CB, SFXN1, RDX, EIF4G2, EZR, H3-3B, ATP5PO, LMOD1, GPX4, TMEM126A, COX6A1, RTRAF, STOM, MDH2, SERPINB1,
NUCB1, YWHAE, HSPB2, PTER, RPS27A, ANXA2, SRI, NIPSNAP2, PDAP1, ALDH1A1, RPS8, EPHX1, NFU1, GARS1, PYGM, RSU1, SMTN, MYLK, PACSIN2, MAPK1, CZIB, EEA1, KANK2, CPPED1, NOL6,
ABCA8, S100A4, STXBP3, SDR39U1, PRDX3, DAG1, SLMAP, USP14, PDCD5, IAH1, RPS3, GLRX5, LARS2, PDHB, SEPTIN2, HNRNPDL, RPS2, YBX3, CLIC5, ARL6IP5, PSME2, PPP2CB, ELOC, PPP5C, MAT2B,
TF, PYDC1, H2BC18, CSTB, DGKB, SGCA, RPL19, FAHD1, ANXA5, LDHA, SUGT1, PSMC5, ATP5MK, TGM2, PSMA5, ACAA1, B2M, PDLIM3, ACTA2, YWHAG, ACADM, TKFC, ELOB, ACOT2, PLPBP,
RPLP2, NIPSNAP3A, APOD, OTUB1, LYRM7, PITRM1, OCIAD1, A1BG, TIMM50, TCAP, GSTM1, EIF2S1, ANXA6, LASP1, HSPB8, EDF1, AZGP1, PHB1, PSMD8, PTGR1, FN3K, CHCHD2, LAP3, AGK, AKAP12,
ATP5MF-PTCD1, MYOF, ALDH1L1, SMYD1, SGCD, RPL5, TAC4, GAA, LYPLA2, CLTB, NDUFS2, HIBCH, ECH1, SLC27A1, HUWE1, NDUFB4, GC, RAB2A, CORO1C, HSPA2, COX7C, TUFM, LMOD2, PFKM, IMPDH2,
PFDN5, NDUFAF4, DHODH, COXFA4, RAB1B, KNG1, HEBP1, SFPQ, PFKL, PCBP2, VDAC1, SRP9, SAMHD1, ACTR2, MACF1, GPNMB, PTPN11, TTF2, NEBL, ROMO1, HBA1, SPTB, MRPS7, POTEF, MFGE8,
ABAT, PKP2, HSPB6, PDXK, COX4I1, SIRT5, CCT7, AMT, STOML2, TRIM54, CAND2, HNRNPA3, LACTB2, DEFA1, ISOC1, ACTC1, NIT2, RPL27, MYL6, LMCD1, PCCB, NDUFB11, COA3, FBN1, CTSD,
COL6A6, TFAM, POFUT1, FKBP1A, HSDL2, RPS3A, DHX9, PGLS, PPA1, SERPIND1, NDUFB9, PYGB, ALDOC, UBQLN1, SPG7, HNRNPR, PLS3, SERPING1, COPS5, VAT1, PAICS, HSP90AB1, ASS1, PPIL1, SYNCRIP,
GCDH, TPM2, ATP6V1B2, HNRNPU, CCT6A, SEC22B, KLHL41, DDX19A, ATP6V1A, ADSS1, PARP1, EIF3A, PCDHB11, DDX39B, SLC25A4, BAG3, OXCT1, PMPCA, CUL1, OGDH, ACD, GRID1, GOT2, PANK4, RACK1,
MYH9, COPS2, RTN4, AOC3, MYL7, CCDC63, IQGAP1, GSTM2, OLA1, ACSS3, DSTN, RPL30, TXNRD2, NAP1L1, PABPC4, ATIC, DNM2, GSPT1, FGB, COQ3, SUCLG1, AKR1C1, SORBS1, HPX, EEF1A1,
PCYOX1, MAP1B, ANXA1, ITIH4, HADH, PSMC4, PPP1R13L, TNS1, ARPC1A, COQ6, NPM1, ACO1, PSMC2, HAGH, MB, MRPS27, CKAP4, CAPN1, HSD17B12, LDLR, SULT1A3, ATPAF2, CHCHD3, NOL3, LMNB2,
CDH13, ARF1, PTGR2, ACOT9, LAMA2, DNAJA3, NDUFB5, NIPSNAP1, BPNT1, MYH3, GYS1, LAMC1, JUP, YWHAH, CA2, MTARC2, DMD, MYH14, IARS2, FILIP1, MUSTN1, ATP5MJ, FGG, TMEM65, RPL7,
DCTN3, CYCS, LRG1, AHSG, RPL3, TMEM143, VPS11, SQOR, RPL15, ALDH6A1, ACOT11, KRT1, NACA, PRKAR2A, ARL3, CALR, APPL1, RPL32, COX6B1, RPL26, SLC25A13, YWHAZ, ATP1B1, ESYT1, NSF,
S100A8, ATP1A3, ANXA7, RMDN1, APMAP, CANX, SGCG, APEH, NHLRC2, CSDE1, RTCB, DUSP3, TUBA4A, MAPRE1, SARS1, PTGFRN, PDIA3, APOOL, PSMA7, ECSIT, AFM, GSTZ1, PSMD14, MCU, DDOST,
SMYD2, PSMB2, TSFM, GLS2, RPL8, TPM3, PSMD7, AAMDC, PCBD2, FABP5, LANCL1, TXNL1, QARS1, RPLP0, TJP1, UTRN, CLIC4, NID2, MAOA, RPN2, PSMC3, APOBEC2, RPN1, PSMB5, LARS1,
GCSH, VWF, APCS, PLIN3, FHL2, GYG1, RPS4X, RDH13, ACOT1, PSMD3, MYO15A, EIF4H, KIF5B, NT5C, VPS29, RPL35A, TRIM55, ARHGEF12, ACOT13, TOM1, TUBA8, EEF1D, AP2B1, NDUFA12, BCKDHB,
MTCH2, ANK2, PPIA, APOO, PSMD11, PFDN1, SERPINA1, MAOB, PKM, COPA, ILK, ATOX1, ITGB1, PCMT1, ETFA, RUVBL1, COL14A1, ARHGDIB, NDUFA6, MPC1, UBE2V2, MAP4, EIF4A2, RPS7, IDH1,
NAMPT, GNAS, MCCC2, CDH2, SNTA1, CAPN2, OXSM, APOH, LAMTOR1, ITGA2B, HSPA4, FIS1, DYNC1I2, RBP4, MYH10, H1-0, OBSCN, DDX17, LOC102724023, LPP, MCAM, SUCLA2, RPL21, TPM1, SGCB,
HNRNPK, MYH6, PRKAA2, CAPZA2, NDUFAF6, ATP5MG, GSTK1, RPL18, MRPL39, CLUH, SAR1A, DBI, LONP1, ATP1A2, PDIA6, MYL5, GDI2, ALAD, TUBB4B, DYNC1LI1, SMARCA5, ERLIN2, CTNNA3, TMSB10, CKM,
LACTB, NCEH1, CTBP1, SOD3, TACC2, NDUFA9, NDUFS8, YWHAB, USO1, CTNNB1, PFN1, SNX6, MSI2, PALM2AKAP2, PCDHGA5, VPS72, DDAH2, BRIP1, MRPS5, CMPK1, TPM4, C3, CAMK2D, ARPC4-TTLL3, SYCP2,
NPC2, MECR, NAXD, BDH1, TRMT10C, NAP1L4, SYNPO2, OGN, MAT2A, NDUFS4, WARS1, ARMC9, MICOS13, FABP3, TRAP1, ATP5PB, HEBP2, NME1-NME2, ANXA4, NDUFS1, ACTA1, XRCC5, AP2A1, HMGB2, NCAM1,
HHATL, RPS19, TPI1, HSPA6, HSD17B4, ESD, ECHDC2, BCAT2, MTX2, ACADS, COQ7, PGAM2, CCDC141, HSPA1A, FAM162A, GLRX, RBMX, RIDA, CNBP, TJP2, PMPCB, FBLN1, PGM1, SPTAN1, MFN2,
LMAN1, CKB, SYNPO, EARS2, PA2G4, SLC25A5, IGLL5, TATDN1, MTHFD1, ENO3, PNPT1
